Organism: Homo sapiens
Source: Enrichr library DepMap WG CRISPR Screens Broad CellLines 2019
Set type: genes whose CRISPR knockout reduces the fitness of a cancer cell line
Resource: https://depmap.org/

Genes (353):
SPATA13, TBP, SEZ6, VPS36, ACTL8, CIAO2A, NGDN, SNRPA, CLK2, ZNF514, F3, WASHC2C, FFAR2, CIC, SPG21, FBXL12, PHKB, PSMF1, NAMPT, SIVA1, C1orf226, YPEL1, SLC2A1, CYB5R4, MED15,
AGAP2, INTS12, SLC22A17, USF1, TTYH2, IFI30, NUP58, PBRM1, PAICS, CDK4, RPUSD2, FOSL2, DNM1, HSD3B7, VPS39, MCRS1, CHST6, GLI1, SLBP, ZNF688, HNRNPA2B1, BLOC1S2, MEMO1, VPS72, RBM18,
PPP1R36, HDAC11, ARHGEF11, OPA1, GPHRA, TTC24, TRMT6, OR4N2, CRYBB3, MTG1, PAX8, ANKRD40, PLEKHN1, CCNP, MAP3K5, SNAP29, EIF4EBP2, SACK1E, FDX1, BAZ1B, LCE3A, CDK8, NFKB2, TBC1D3F, COX6B1,
CCNE1, PGAM5, ZPBP2, KLF5, ZNF24, ARHGEF7, FOXD4L1, KPNA6, ZNF428, NSUN5, PLEKHJ1, RDH10, EIF2AK4, SLC38A2, LAMTOR1, IPPK, GEMIN2, DGCR6, CD8B, GPR151, DGKA, SLC6A15, NCOA4, CHST8, AHCYL1,
PPHLN1, PCED1B, MYL12A, TRAPPC6B, ZNF584, ZNF133, TXN2, KIAA1143, ACHE, PCIF1, SLC25A28, TAF6L, ISYNA1, SPAG9, FIS1, BLTP2, TIGD6, UMPS, UAP1, SH2D3C, ZACN, ALDH3B2, STEAP3, KRTDAP, ASF1B,
KCNJ12, CAPN11, DPPA2, FOXN1, ARID2, SLAMF9, KRT17, ZC3H11A, SGPP1, CITED4, ASH2L, GCSH, CRIPT, MYT1L, KRTAP15-1, SNRPN, LPAR2, NDUFB9, OSM, MGAT1, OSBP, PBX2, KGD4, PEX26, VTI1B,
FLT3, GTPBP10, UBE4B, ORAI3, ETFB, POMGNT1, MOGS, ADSS2, CRYGB, PPARA, ASCL5, SERHL2, AQP10, TRNP1, FOXM1, MAP7, ZNF629, ZBTB12, RASEF, TMEM143, DOCK7, BCCIP, REC8, PRAMEF17, TFAP2C,
SKIDA1, FPGS, ZNF549, SUGP2, FOXRED1, TRIM46, NDUFAF1, C12orf56, SLC3A2, PFAS, MEX3A, DPY30, PLIN2, TEAD3, BAG4, HK1, ADCY3, CFAP77, YJEFN3, PPCDC, FANCF, SEBOX, ENDOG, HES3, PGBDF,
ARPP19, HOXA9, CSH2, WDR62, OSBPL1A, LIN52, NFYA, BRIP1, C1orf74, RHEX, ETV2, ALLC, PNMT, NPIPB5, XPR1, KRT31, TAF5L, ENTREP3, CLN3, PMM2, ITIH4, SHE, ENGASE, HOXB3, ANKRD52,
IL22RA1, TSNAX, HTR1B, TADA1, CHTF18, C1QTNF9B, C10orf95, ATP5PB, MED31, ZNF34, NFATC2IP, ALG8, CA5A, FRG1, SAP130, EFNA2, HRK, ATOSB, OR3A3, ATP5PO, CTU1, SRD5A3, EML5, ARMC6, SREK1,
ARMC5, ZNF281, ZNF843, TEFM, EML6, HNF1B, SSC4D, PLEKHF1, HSD11B1, IFT70A, C19orf25, PPARD, SZRD1, PLPP7, CD37, ANKRD35, PGM3, GSTM4, GRK6, GPR61, WDR83, DLX5, CYFIP1, EMC6, CD101,
IRAK1BP1, RFK, PHF2, TM7SF2, BRAT1, HOXA13, SAMD4A, NEUROG3, STN1, MED24, SLC35A1, GPATCH8, SLC1A5, SLC4A1AP, GAB2, ZNF784, SPTSSA, GSDMB, BRD8, LRP5L, GART, AMD1, SAAL1, NUFIP1, EFR3A,
ARID1B, ZSWIM1, CAD, DPPA5, TIPARP, MMP28, CCNL2, BRPF1, PEX14, UXS1, FOXC2, ELOF1, STIM1, GFAP, HSPB9, CIZ1, SPOCD1, DENND2B, ARPC2, UROS, RHOA, CR1L, H2AC17, SLC7A1, KLF7,
REEP1, CCNJ, TMEM80, TUBD1, C18orf32, RBM23, LACTB, SRSF9, SPAG5, VCL, IL6ST, NR4A2, RPL26L1, CSAD, ENSA, OGDH, TRIP12, MYL6B, UBE2Q2P16, PPP1R14B, E2F3, HTRA2, NPIPA5, SLC25A1, C6orf15,
TAF4, AVPR1A, CWC25

Set: EFE-184
